Gene set: negative regulation of muscle hypertrophy
Species: Homo sapiens
Database: Harmonizome dataset GO Biological Process Annotations 2023
Description: Any process that stops, prevents, or reduces the frequency, rate, or extent of muscle hypertrophy. (Gene Ontology, GO_0014741)
Link: http://amigo.geneontology.org/amigo/term/GO_0014741
Set type: biological process
Association: gene-biological process associations from curated gene annotations
Measurement: association by literature curation

Genes (8):
- BMP10 (bone morphogenetic protein 10)
- CAV3 (caveolin 3)
- GLRX3 (glutaredoxin 3)
- MLIP (muscular LMNA interacting protein)
- NOTCH1 (notch receptor 1)
- P2RX4 (purinergic receptor P2X 4)
- RGS2 (regulator of G protein signaling 2)
- SMAD4 (SMAD family member 4)
